GO term: positive regulation of membrane potential
Species: Macaca mulatta
Database: Gene Ontology annotations
Description: Any process that activates or increases the frequency, rate or extent of establishment or extent of a membrane potential, the electric potential existing across any membrane arising from charges in the membrane itself and from the charges present in the media on either side of the membrane.
Identifier: GO:0045838
Synonyms: elevation of membrane potential; up regulation of membrane potential; up-regulation of membrane potential; upregulation of membrane potential
Parent terms: is a regulation of membrane potential
Child terms with annotated genes: positive regulation of mitochondrial membrane potential (2)
Aspect: biological process
Evidence codes: IEA electronic annotation

Genes annotated directly (2):
- GLRX (glutaredoxin): involved in, IEA
- VPS54 (VPS54 subunit of GARP complex): involved in, IEA

Further genes annotated to more specific terms (2):
- MFN1 (mitofusin 1)
- VCP (valosin containing protein)
